# mitochondrial respiratory chain complex I (GO:0005747)

Organism: Mus musculus
Source: miEAA, GO Annotations indirect mature

microRNAs (13):
- mmu-miR-669c-3p
- mmu-miR-124-3p
- mmu-miR-15a-5p
- mmu-miR-340-5p
- mmu-miR-541-5p
- mmu-miR-935
- mmu-miR-466f-3p
- mmu-miR-467f
- mmu-miR-301b-3p
- mmu-miR-362-3p
- mmu-miR-466q
- mmu-miR-329-3p
- mmu-miR-423-3p
